# Glycolysis

Organism: Homo sapiens
Source: PathWhiz, Enrichment Map gene sets

Genes (6):
- CTIMC
- RBMS1P1 (RNA binding motif single stranded interacting protein 1 pseudogene 1)
- PKP4 (plakophilin 4)
- FBA1
- GAPB
- At4g37840

Identifier: PW000839
